Organism: Bos taurus
Source: Gene Ontology annotations
Aspect: biological process
Evidence codes: IEA electronic annotation

Genes annotated directly (1):
- PLEK (pleckstrin): involved in, IEA

GO term: protein secretion by platelet
The regulated release of proteins by a platelet or group of platelets.
Identifier: GO:0070560
Parent terms: is a protein secretion; is a establishment of localization in cell; is a exocytic process; part of platelet degranulation
